microRNA set: guanyl-nucleotide exchange factor complex (GO:0032045)
Species: Mus musculus
Database: miEAA, GO Annotations indirect mature

microRNAs (14):
- mmu-let-7b-5p
- mmu-miR-124-3p
- mmu-miR-126a-5p
- mmu-miR-149-5p
- mmu-miR-181a-5p
- mmu-miR-1960
- mmu-miR-223-3p
- mmu-miR-26a-5p
- mmu-miR-3473c
- mmu-miR-425-5p
- mmu-miR-7b-5p
- mmu-miR-883a-3p
- mmu-miR-883a-5p
- mmu-miR-883b-3p
